GOBP_NEGATIVE_REGULATION_OF_CALCIUM_ION_TRANSMEMBRANE_TRANSPORT
Mus musculus, MSigDB 2026.2.Mm, GO biological process

negative regulation of calcium ion transmembrane transport

Exact source: GO:1903170

Members (52):
Ahr, Akt1, Arln, Atp1a2, Bcl2, Bin1, Cabp1, Cacna1f, Cacnb3, Calca, Calm1, Calm2, Calm3, Cav1, Cbarp, Dysf, Epo, Erln, Fbxo11, Fcrl5, Fkbp1b, Fmr1, Gpr35, Gsto1, Map3k7,
Mcub, Mrln, Ntsr1, Oprl1, Pkd2, Pln, Ppp3ca, Ppp3cb, Ppp3cc, Ppp3r1, Ppp3r2, Prkce, Ptger3, Rem1, Sestd1, Sln, Tgfb1, Tgfb2, Tlr9, Tmbim6, Trdn, Ubqln1, Ubr3, Ucp2, Vdac1,
Ywhae, Zfas1
